GO term: tRNA C3-cytosine methylation
Species: Candida dubliniensis CD36
Database: Gene Ontology annotations
Description: The process whereby a cytosine in a tRNA is methylated at position 3 of the cytosine.
Identifier: GO:0106217
Parent terms: is a tRNA methylation
Aspect: biological process
Evidence codes: IEA electronic annotation

Genes annotated directly (1):
- ABP140 (Abp140p): acts upstream of or within, IEA
